# GO0016818 hydrolase activity acting on acid anhydrides in phosphorus containing anhydrides

Organism: Mus musculus
Source: miEAA, miRWalk GO mature

microRNAs (7):
mmu-miR-324-3p mmu-miR-124-3p mmu-miR-297a-5p mmu-mir-100 mmu-miR-19b-3p mmu-miR-15a-5p mmu-miR-136-5p
